Organism: Mus musculus
Source: miEAA, miRTarBase mature

microRNAs (1):
- mmu-miR-22-3p

microRNA set: Erbb3
